Organism: Bos taurus
Source: Gene Ontology annotations
Aspect: biological process
Evidence codes: IEA electronic annotation

Genes annotated directly (2):
- QTRT2 (queuine tRNA-ribosyltransferase accessory subunit 2): involved in, IEA
- QTRT1 (queuine tRNA-ribosyltransferase catalytic subunit 1): involved in, IEA

GO term: tRNA wobble guanine modification
The process in which a guanine at position 34 of a tRNA is post-transcriptionally modified. The wobble nucleoside of the tRNA sequence  (position 34) corresponds to the first position of the anticodon.
Identifier: GO:0002099
Parent terms: is a tRNA wobble base modification
